Organism: Drosophila melanogaster
Source: Alliance of Genome Resources curated wild-type expression

Genes expressed here (11):
- eya (eyes absent): (embryonic stage 11, immunohistochemistry) PMID:19389345
- eve (even skipped): (embryonic stage 10, immunohistochemistry) PMID:8575330; (embryonic stage 11, immunohistochemistry) PMID:8575330
- Ubx (Ultrabithorax): (embryonic stage 10, in situ reporter) PMID:1680046; (embryonic stage 10, in situ reporter) PMID:1680676; 25 more
- Antp (Antennapedia): (embryonic stage 11, in situ reporter) PMID:7907545
- shf (shifted): (embryonic stage 12, RNA in situ) PMID:24068944
- ftz (fushi tarazu): (embryonic stage 9, transcript expression) PMID:2877745; (embryonic stage 14, in situ reporter) PMID:2573526; 39 more
- Hmgcr (HMG Coenzyme A reductase): (embryonic stage, RNA in situ) PMID:9853754
- dpp (decapentaplegic): (embryonic stage 13, in situ reporter) PMID:7906203
- tsg (twisted gastrulation): (embryonic stage 5, northern) PMID:7958834; (embryonic stage 4, northern) PMID:7958834
- abd-A (abdominal A): (embryonic stage 15, in situ reporter) PMID:15454263; (embryonic stage 12, in situ reporter) PMID:8101171
- Abd-B (Abdominal B): (embryonic stage, RNA in situ) PMID:1680045; (embryonic stage 13, protein expression) PMID:1972049; 6 more

Further genes annotated to more specific terms (1):
T48

Structure: parasegment 10
Embryonic metameric unit comprising the posterior compartment of abdominal segment 4 and the anterior compartment of abdominal segment 5.
Identifier: FBbt:00000148
Parent terms: is a parasegment
Child terms with annotated genes: abdominal segment 5 anterior compartment (1)
